Transcription factor: ZNF446 (zinc finger protein 446)
Species: Homo sapiens
Database: ChEA3 tissue library, muscle
Content: genes co-expressed with the factor in samples of this tissue

Co-expressed genes (300):
FKBP8, ENKD1, ZNF653, PPP6R1, ZNF775, PIGQ, TMEM129, FZR1, XAB2, ARMC7, TEX264, DCTN2, RHBDD3, PPP2R1A, TCEA2, USP20, STK11IP, UBE2J2, ZNF513, GIT1, DEAF1, CCDC102A, TRPC4AP, STARD3, SLC26A11,
CLCN7, LEMD2, ZNF282, CEP131, HACL2, GLI4, GNB2, INPP5E, GMEB2, PTPN23, VPS9D1, HMG20B, PTOV1, CXXC1, LRRC45, LHPP, SCAP, SLC35H1, GPR108, OTUD5, FAAP100, TMEM259, RANBP3, ZNF444, CPSF1,
TOR2A, TPRN, COPE, LDB1, LRRC14, RING1, UPF1, ZDHHC12, TSC22D4, COQ8B, DGCR2, ADCK5, AP2A1, FHIP2B, MED16, ACP2, TARBP2, ATN1, SCYL1, SCAF1, RBCK1, BSG, RUSF1, ATP13A1, RHOT2,
FBF1, GPR137, MLLT1, ZBTB22, TMEM39B, MEN1, AUP1, SLC75A1, PTDSS2, SNAPC4, SIX5, NUCB1, CIC, RBM42, XRCC1, AMDHD2, ESS2, CTB-50L17.10, NELFB, FBRS, FAM234A, CDIPT, ZDHHC1, HNRNPUL2-BSCL2, INO80E,
HAGHL, TMEM198, PRKRIP1, P4HTM, AAMP, SUPT5H, PCSK4, GET3, TP53I13, MROH6, TMEM115, ZMIZ2, TMEM240, C8orf82, TRAF7, PPP1R12C, TUBG2, PSKH1, RHBDD2, KIFC2, DVL2, PGAP6, CSNK1G2, MBD1, GPX4,
WIZ, TRMT2A, TBC1D9B, CHMP1A, TMEM222, GRINA, NDOR1, TBC1D10B, SPPL2B, CNOT3, PCNX3, CPLANE2, ATG4B, DALRD3, LRCH4, IFT140, E4F1, MTCH1, DCTN1, TRAPPC1, TRIM28, ZNF219, RFNG, PNKP, EGLN2,
ABHD8, CTDSP1, DXO, PGLS, ZDHHC8, AP2A2, TOP3B, PUSL1, TBL3, PEX11G, MEGF8, SH3GLB2, TYSND1, CCAR2, OGFR, RUSC1, PKN1, LLGL1, TADA3, ZBTB12, ZNF777, MGAT4B, ZFPL1, VPS26B, LRRC75B,
USP35, ZNF837, RAVER1, NOC4L, VAC14, NSMF, ZNF580, BRAT1, INO80B, DDRGK1, TSC2, SDF4, STRN4, SSH3, TAOK2, CIZ1, NCDN, GPS1, ST6GALNAC4, ZNF598, PCED1A, NFKBIL1, FDXR, BTBD2, YIPF3,
PHETA1, KLHL17, LZTR1, TAF6, SBF1, TRMT1, LMF2, DPH7, SSBP4, GPSM1, DPP7, NADK, FBXL6, MED29, TAB1, INTS5, APBB1, CBX8, LZTS2, VPS37D, ZFYVE27, RPUSD1, AP3D1, DGKQ, UBA1,
RBM10, ZNF512B, ABCA2, PCGF2, ZNF384, AXIN1, RHBDL1, MINK1, SLC38A12, AGPAT1, ACAP3, CDK9, DNAL4, B3GALT6, SGSH, PCYT2, HIRA, STK32C, CFAP410, SIRT6, ACTR1A, POLDIP3, C1orf159, NME3, PHF1,
SCAMP3, POLR2E, NCKIPSD, DEF8, UNC119, FLOT2, SLC66A1, SGSM3, ARAP1, PAXX, BAD, ATXN7L3, PIK3R2, COASY, NAPRT, RAB11B, PGAP3, ABHD17A, GRN, CTNS, EHMT2, WFS1, CD81, ENTREP3, VPS16,
AARS1, ANKRD13B, SOX12, TTLL1, TMEM175, TYK2, MGRN1, TELO2, HSPBP1, ATAD3A, SUFU, SPATA2L, SCRIB, GALK1, RNF167, SAMD10, NTHL1, GORASP1, LRFN4, KATNB1, SPATA20, PEX14, SHKBP1, IP6K1, SNX8
